GO term: inositol hexakisphosphate 5-kinase activity
Species: Gallus gallus
Database: Gene Ontology annotations
Description: Catalysis of the reaction: 1D-myo-inositol hexakisphosphate + ATP = 5-diphospho-1D-myo-inositol 1,2,3,4,6-pentakisphosphate + ADP.
Identifier: GO:0000832
Synonyms: ATP:1D-myo-inositol-hexakisphosphate 5-phosphotransferase activity
Parent terms: is a inositol hexakisphosphate kinase activity
Aspect: molecular function
Evidence codes: IEA electronic annotation

Genes annotated directly (1):
- IP6K2 (inositol hexakisphosphate kinase 2): enables, IEA
